# ZNF81 (zinc finger protein 81)

Organism: Homo sapiens
Source: ChEA3 tissue library, skin
Content: genes co-expressed with the factor in samples of this tissue

Co-expressed genes (300):
CEP350, RNF169, BIRC6, CEP192, UTRN, KMT2C, LRBA, ZBTB37, HERC1, PARP8, ASH1L, SMG1P3, TIGD1, SMG1P1, UBR5, DDX6, ZNF460, USP24, VWA8, BLTP1, NOTCH2NLA, CHD6, THADA, TAOK1, SMG1,
ICE1, USP34, SETX, DENND4C, RALGAPA1, RANBP2, ATM, BDP1, NR2C2, ZBED6, BLTP3B, ARFGEF2, MACF1, MON2, VPS13C, OR5P4P, KMT2A, SMCHD1, LNPEP, MYCBP2, TPR, DMXL1, NSD1, AKAP13, ZNF75BP,
BRAF, SPG11, AC012066.1, QSER1, NIPBL, VPS13D, SYNE2, DICER1, PHF3, WDR7, CRYBG3, HELZ, NF1, B4GALNT2, PIK3C2A, NKTR, BRWD1, PCM1, NBAS, NBPF26, ARHGEF12, PCNX1, SMG1P5, DOCK4, METTL21AP1,
BTAF1, OR5P2, HUWE1, VPS13A, ANKRD50, STX17, ANKRD36, DIAPH2, TAS2R3, AKAP9, FRYL, SPAG9, TRIP12, RP5-916O11.3, PHF14, ZNF638, RIC1, KDM3A, SP1, MRPS6P2, WAPL, CHD1, WDFY3, AHNAK, ITPR2,
ATR, ASIP, AHR, ELF2, ERVW-1, RP3-344J20.1, LTN1, HMBOX1, ZNF782, MGA, MED13, RP11-181C21.4, TRIM2, CLASP1, CTC-436P18.5, SCAF11, AFF4, TRBVA, UBR4, MAN1A2, AC090625.1, AKT3, ERAP1, MIB1, UNC80,
PIK3C3, SNX18P3, PLCG2, DOP1A, PRRC2C, DDX17, KTN1, PTAR1, HECTD4, KDM4C, RP11-124L9.2, AKAP11, RAPGEF5, TASOR2, RALGAPB, EDRF1, BPTF, APOL4, DOCK1, PPP4R3B, CDK12, PDS5A, ANKRD17, GOLGB1, AC004893.10,
RLIM, KIDINS220, RP11-1023L17.1, AC069063.1, SFMBT2, MBNL3, NBPF19, NBPF10, RPS6KA3, MKLN1, HSPE1P28, POU2F1, SSH2, MARF1, PRR14L, BOD1L1, CHD9, RP11-453N18.1, CNOT1, TARBP1, FAN1, OGT, ARHGAP5, RIF1, RP5-947P14.2,
PBRM1, FNDC3A, TMEM161B, UBE2V1P6, PPFIBP1, SYNE1, RBM15, USP17L7, GOLGA2P5, WNK1, GPATCH2L, PRKDC, DDX46, MYSM1, DIP2B, RP11-214O14.1, GTF2I, AIG1P1, STAG3, ASCC3, FOXD4L5, TAS2R30, RICTOR, NAIP, USP17L23,
SON, MTR, ITSN2, U51561.1, ZZEF1, HECTD1, CHD2, RP11-848G14.5, CDRT15P1, PDSS1P1, RP11-797J4.1, AC104058.1, JMJD1C, CTD-2553L13.7, ALG11, GIGYF2, CCDC125, CLASP2, RP11-508N12.3, AHCTF1, DYNC1H1, ITPR1, RP11-348H3.2, SF3B1, LYST,
KAT6A, ELK4, IGFL4, TUT4, TET2, LRRC37A4P, NUFIP2, ARHGAP32, DHX15, ANKHD1, UBXN7, STAG1, AP000769.1, SOS1, ATP11B, NCOR1, ECPAS, HMCN1, SNX13, RAPGEF6, UBN2, ZFYVE26, SECISBP2L, RP11-17E4.1, OR5E1P,
RP3-508D13.1, REV1, SPEN, RALGAPA1P1, CYB5R4, RP11-578O24.2, ATXN7, SMG1P2, RLF, STRN, AC005094.2, OR5BA1P, HEATR1, AC022819.1, MDN1, NRIP1, MYO9A, RP11-29O13.1, ZNF33A, CPLANE1, LRRC37A15P, KLHL11, PAXBP1, ERCC6L2, COX6CP17,
NDUFS1, CECR7, AC069063.2, TTC17, RP11-616M17.1, SLC5A3, RBM5, UHRF2, SPDYE16, ZNF594, TMTC2, ZNF207, SMAD2, WASH5P, ELMO1, BAZ2B, LDLRAD4, HMGB3P22, RESF1, SMC5, TOP2B, RP11-488L18.4, ERBB3, DMTF1, TRRAP
